# type I complement component 8 deficiency

Organism: Rattus norvegicus
Source: Rat Genome Database disease ontology annotations
Evidence codes: ISO sequence orthology

A complement deficiency that is characterized by deficiency of the alpha subunit of complement protein 8, which causes increased susceptibility to recurrent bacterial infections, especially to Neisseria meningitidis, and has material basis in autosomal recessive inheritance of mutation in the C8A gene, which produces the alpha subunit of complement component 8 important in forming membrane attack complexes.

Genes annotated directly (1):
- C8a (complement C8 alpha chain): ISO from OMIM; ISO from ClinVar PMID:16199547

Identifier: DOID:0060301
Synonyms: C8AG DEFICIENCY; C8 ALPHA-GAMMA DEFICIENCY; C8A-RELATED CONDITION; C8D1; C8 deficiency type I
Parent terms: is a hypersensitivity reaction type III disease; is a complement deficiency
